Optic Disk
Homo sapiens, Harmonizome dataset dbGAP Gene-Trait Associations

disease cluster belonging to disease group vision (Genetic Association Database)

Set type: trait
Association: gene-trait associations curated from genetic association studies
Measurement: genetic association by data aggregation from genome-wide association and other genetic association studies

Genes (8):
- ATOH7 (atonal bHLH transcription factor 7)
- CDKN2B (cyclin dependent kinase inhibitor 2B)
- DCLK1 (doublecortin like kinase 1)
- CHEK2 (checkpoint kinase 2)
- BCAS3 (BCAS3 microtubule associated cell migration factor)
- RERE (arginine-glutamic acid dipeptide repeats)
- RFTN1 (raftlin, lipid raft linker 1)
- ARID3A (AT-rich interaction domain 3A)
